# Kuhnt-Junius degeneration

Organism: Saccharomyces cerevisiae S288C
Source: Alliance of Genome Resources disease annotations
Evidence codes: IEA electronic annotation

A form of RETINAL DEGENERATION in which abnormal CHOROIDAL NEOVASCULARIZATION occurs under the RETINA and MACULA LUTEA, causing bleeding and leaking of fluid. This leads to bulging and or lifting of the macula and the distortion or destruction of central vision.

Associated genes (5):
- MET12 (methylenetetrahydrofolate reductase (NAD(P)H) MET12): implicated via orthology, IEA based on MTHFR (Hsa)
- SOD2 (superoxide dismutase SOD2): implicated via orthology, IEA based on SOD2 (Hsa)
- NMA111 (Nma111p): implicated via orthology, IEA based on HTRA1 (Hsa)
- GTT2 (glutathione transferase GTT2): implicated via orthology, IEA based on GSTT1 (Hsa)
- MET13 (methylenetetrahydrofolate reductase (NAD(P)H) MET13): implicated via orthology, IEA based on MTHFR (Hsa)

Identifier: DOID:10873
Synonyms: exudative age-related macular degeneration; Exudative Macular Degeneration; exudative senile macular degeneration of retina; Neovascular Age-Related Macular Degeneration; Wet Macular Degeneration; Wet Macular Degenerations
Parent terms: is a degeneration of macula and posterior pole; is a macular degeneration
